TG(18:1(11Z)/20:3n6/18:1(11Z))
Homo sapiens, Harmonizome dataset HMDB Metabolites of Enzymes

Link: http://www.hmdb.ca/metabolites/HMDB49450
Set type: metabolite
Association: protein-metabolite associations by manual literature curation
Measurement: association by literature curation

Genes (34):
- APOA1 (apolipoprotein A1)
- APOA4 (apolipoprotein A4)
- APOA5 (apolipoprotein A5)
- APOB (apolipoprotein B)
- APOC3 (apolipoprotein C3)
- APOE (apolipoprotein E)
- CD36 (CD36 molecule (CD36 blood group))
- CEL (carboxyl ester lipase)
- CES1 (carboxylesterase 1)
- CETP (cholesteryl ester transfer protein)
- CPT1A (carnitine palmitoyltransferase 1A)
- CPT1B (carnitine palmitoyltransferase 1B)
- CPT2 (carnitine palmitoyltransferase 2)
- DGAT1 (diacylglycerol O-acyltransferase 1)
- DGAT2 (diacylglycerol O-acyltransferase 2)
- LIPA (lipase A, lysosomal acid type)
- LIPC (lipase C, hepatic type)
- LIPE (lipase E, hormone sensitive type)
- LIPF (lipase F, gastric type)
- LIPG (lipase G, endothelial type)
- LPL (lipoprotein lipase)
- MGLL (monoglyceride lipase)
- MOGAT1 (monoacylglycerol O-acyltransferase 1)
- MOGAT2 (monoacylglycerol O-acyltransferase 2)
- MOGAT3 (monoacylglycerol O-acyltransferase 3)
- MTTP (microsomal triglyceride transfer protein)
- P4HB (prolyl 4-hydroxylase subunit beta)
- PLB1 (phospholipase B1)
- PNLIP (pancreatic lipase)
- PNLIPRP1 (pancreatic lipase related protein 1)
- PNLIPRP2 (pancreatic lipase related protein 2 (gene/pseudogene))
- PNPLA3 (patatin like domain 3, 1-acylglycerol-3-phosphate O-acyltransferase)
- PNPLA4 (patatin like domain 4, phospholipase and triacylglycerol lipase)
- SLC27A1 (solute carrier family 27 member 1)
